# catalytic step 2 spliceosome

Organism: Rattus norvegicus
Source: Gene Ontology annotations
Aspect: cellular component
Evidence codes: IBA biological aspect of ancestor; IEA electronic annotation; ISO sequence orthology; ISS sequence or structural similarity

A spliceosomal complex that contains three snRNPs, including U5, bound to a splicing intermediate in which the first catalytic cleavage of the 5' splice site has occurred. The precise subunit composition differs significantly from that of the catalytic step 1, or activated, spliceosome, and includes many proteins in addition to those found in the associated snRNPs.

Genes annotated directly (3):
- Dhx16 (DEAH-box helicase 16): part of, IBA; IEA
- Linc00176 (long intergenic non-protein coding RNA 176): part of, IEA
- Rbmxl1 (Rbmx like 1): part of, ISS

Genes annotated directly: part of, IBA (14):
- Rbm44 (RNA binding motif protein 44)
- ENSRNOG00000063783
- Snrpn (small nuclear ribonucleoprotein polypeptide N)
- Phf5a (PHD finger protein 5A)
- LOC134479420 (RING-type E3 ubiquitin-protein ligase PPIL2-like)
- AABR07048397.1
- Rbmx2 (RNA binding motif protein, X-linked 2)
- Lsm7 (LSM7 homolog, U6 small nuclear RNA and mRNA degradation associated)
- LOC120100604 (small nuclear ribonucleoprotein G-like)
- LOC108350623 (small nuclear ribonucleoprotein F-like)
- LOC134479414 (RING-type E3 ubiquitin-protein ligase PPIL2-like)
- Snrpd3l1 (small nuclear ribonucleoprotein D3 polypeptide like 1)
- Bcas2 (BCAS2, pre-mRNA processing factor)
- ENSRNOG00000069815

Genes annotated directly: part of, ISO (34):
Snrpd3, Cdc5l, LOC120096281, Snrpa1, Crnkl1, Hnrnpr, Hnrnph1, Ppie, Magoh, Hnrnpc, Prpf19, U2af1, Hnrnpm, Ppil1, Syncrip, Alyref, Cactin, Gpatch1, Rbmx, Snrpd1, Srrm2, Ddx41, Pabpc1, Hnrnpu, Hnrnpk,
Sf3a3, Hnrnpf, Snrpepl2, Srsf1, Snw1, Snrpb2, LOC100911361, Snrpe, Prpf4b

Genes annotated directly: part of, IBA; IEA; ISO (16):
Snrnp40, Prpf8, Ess2, Ddx23, Dhx8, Sf3a1, Sf3a2, Syf2, Dhx35, Zcchc8, Sf3b1, Snrpf, Eif4a3, Pnn, Lsm3, Snrpb

Genes annotated directly: part of, IEA; ISO (19):
Aqr Cdc40 Ddx5 Dhx38 Eftud2 Lsm2 Mtrex Ppwd1 Raly Rbm22 Rbm8a Sart1 Sf3b2 Sf3b3 Slu7 Snrnp200 Srrm1 Tfip11 Xab2

Genes annotated directly: part of, IBA; ISO (15):
Cwc15 Cwc22 Cwc27 Frg1 Hnrnpa1 Hnrnpa2b1 Hnrnpa3 Isy1 Plrg1 Ppil3 Prpf6 Snrpd2 Snrpg Snrpgl1 Wdr83

Further genes annotated to more specific terms (17):
- Sf3b4 (splicing factor 3B subunit 4)
- Scnm1 (sodium channel modifier 1)
- Fam32a (family with sequence similarity 32, member A)
- Sf3b5 (splicing factor 3b, subunit 5)
- Armc7 (armadillo repeat containing 7)
- Casc3 (CASC3 exon junction complex subunit)
- Rnf113a1 (ring finger protein 113A1)
- Sf3b6 (splicing factor 3B, subunit 6)
- Prkrip1 (PRKR interacting protein 1)
- Ppil2 (peptidylprolyl isomerase like 2)
- Rbm48 (RNA binding motif protein 48)
- Gpkow (G patch domain and KOW motifs)
- Bud13 (BUD13 spliceosome associated protein)
- Bud31 (BUD31 spliceosome associated protein)
- Snip1 (Smad nuclear interacting protein 1)
- Cript (CXXC repeat containing interactor of PDZ3 domain)
- Nkap (NFKB activating protein)

Identifier: GO:0071013
Parent terms: is a spliceosomal complex; is a catalytic complex
Child terms with annotated genes: U2-type catalytic step 2 spliceosome (42); U12-type catalytic step 2 spliceosome (40)
